# propionic acidemia

Organism: Homo sapiens
Source: DISEASES (Jensen lab), knowledge channel; confidence from 1 to 5

An organic acidemia that involes a nonfunctional propionyl CoA carboxylase affecting conversion of amino acids and fats into sugar for energy.

Genes annotated directly (2):
- PCCA (propionyl-CoA carboxylase subunit alpha): confidence 5, MedlinePlus
- PCCB (propionyl-CoA carboxylase subunit beta): confidence 5, MedlinePlus

Identifier: DOID:14701
Synonyms: hyperglycinemia with ketoacidosis and leukopenia; ketotic glycinemia; ketotic glycinemias; ketotic hyperglycinemia; ketotic hyperglycinemias; ketotic II glycinemia
Parent terms: is a organic acidemia; is a amino acid metabolic disorder
